# ionic stress resistance: decreased (sodium chloride)

Organism: Candida albicans SC5314
Source: Candida Genome Database phenotype annotations

Genes whose perturbation gives this phenotype (9):
- SCH9 (serine/threonine protein kinase): null, homozygous diploid, classical genetics PMID:20345900
- UEC1 (Uec1p): null, homozygous diploid, classical genetics PMID:19700637
- RHR2 (glycerol-1-phosphatase): null, homozygous diploid, classical genetics, defect in salt stress-induced glycerol accumulation PMID:15796987
- RCK2 (serine/threonine protein kinase): null, homozygous diploid, classical genetics PMID:18625027
- PDE2 (3',5'-cyclic-nucleotide phosphodiesterase): null, homozygous diploid, classical genetics PMID:17614954
- TPS2 (trehalose-phosphatase): null, homozygous diploid, classical genetics PMID:19231283
- VPS51 (Vps51p): null, homozygous diploid, classical genetics
- SSU81 (osmosensor): null, homozygous diploid, classical genetics PMID:16287872
- PHO4 (phosphate-sensing transcription factor): null, homozygous diploid, systematic mutation set PMID:27385340

Parent terms: is a ionic stress resistance: decreased
